Gene list: lateral line nerve glial cell development (GO:0048937)
Species: Danio rerio
Database: FishEnrichr library GO Biological Process GeneRIF Predicted zscore
Set type: genes predicted for the term from their co-expression with genes already linked to it

Genes (78):
p2rx4a, dlc, otx2b, slc6a9, fabp6, six3b, tm4sf5, gatd3l, rax, pllp, tnnt2c, rhol, inhbb, atoh1a, opn4.1, pax6b, cav3, carm1, elovl4b, cdc14aa, ccndx, slc17a8, rbp3, chrnd, fabp2,
tfap2a, tm4sf4, ndrg1b, nme2a, selenoh, s100s, pde6c, fscn2b, slc34a2a, ascl1a, pitx3, dla, ewsr1a, guca1ab.1, lbr, apoa4b.1, tnnt3a, ube2ib, rho, vsx1, jam3b, ascl1b, smo, hmx1, gbx2,
sox21a, rbm24a, fgf10a, cyp3a65, prim1, pax6a, atp2a1, gamt, nherf1a, cdkn1ca, gba2, hoxd4a, nkx6-1, olig4, opn1lw2, fabp1b.1, myo1b, fezf2, dbx1b, dld, isl2a, ssrp1a, asah2, hs3st3l, vsx2,
her8a, cd36, opn1lw1
